Organism: Mus musculus
Source: miEAA, miRTarBase mature

microRNAs (21):
mmu-miR-105 mmu-miR-129-1-3p mmu-miR-129-2-3p mmu-miR-129-5p mmu-miR-150-5p mmu-miR-1896 mmu-miR-1971 mmu-miR-1981-5p mmu-miR-291a-3p mmu-miR-294-3p mmu-miR-295-3p mmu-miR-302a-3p mmu-miR-302b-3p mmu-miR-302d-3p mmu-miR-3064-5p mmu-miR-3085-3p mmu-miR-3110-5p mmu-miR-324-3p mmu-miR-5101 mmu-miR-5125 mmu-miR-5127

microRNA set: Hyal1
